# Nfx1 (nuclear transcription factor, X-box binding 1)

Organism: Mus musculus
Source: DoRothEA, low-confidence levels D and E
Confidence scale: A (highest, curated) to E (lowest, predicted from motifs or co-expression)

Confidence E, positive mode of regulation (608):
6030458C11Rik, Aass, Aatf, Abce1, Abcf1, Abcf3, Acaca, Acox1, Acvr1b, Adam17, Adnp2, Afg3l2, Agfg1, Aimp1, Aimp2, Ak6, Akap13, Akap8, Alg11, Alkbh2, Ambra1, Ankle2, Ankrd11, Ankrd12, Ankrd17,
Ankrd28, Anxa7, Ap1g1, Aqr, Arfgef1, Arfgef2, Arid1a, Arih1, Arih2, Armc8, Ash1l, Atg2a, Atg2b, Atmin, Atp6v0a2, Atxn1l, Avl9, B3galnt2, Baz1b, Baz2a, BC048403, Bcl2l13, Bet1l, Bfar, Birc6,
Bms1, Bnip2, Bod1l, Brap, Brd1, Brd4, Brd9, Brpf1, Brwd3, Btaf1, Btf3l4, Cast, Cbll1, Cc2d1b, Ccnt1, Cdc37l1, Cdc5l, Cdk12, Cebpz, Cercam, Chd2, Chd7, Chd8, Ciao1, Ciapin1,
Clint1, Clip1, Clip4, Clpx, Cnot1, Cnot9, Cobll1, Cog1, Csnk1a1, Cul3, Cul4a, Cutc, D1Pas1, D5Ertd579e, Dap3, Dcaf1, Ddb1, Ddx10, Ddx18, Ddx19a, Ddx19b, Ddx24, Ddx27, Ddx3x, Ddx42,
Ddx46, Ddx55, Dhdds, Dhx15, Dhx29, Dhx33, Dhx36, Dhx38, Dhx8, Diablo, Dis3, Dkc1, Dlst, Dmxl1, Dnaja2, Dnajc24, Dnttip2, Dock5, Dop1a, Dph6, Dync1li2, Eapp, Ecpas, Edc4, Edrf1,
Efemp2, Eftud2, Egfr, Eif2a, Eif2b4, Eif3a, Eif3b, Eif3h, Eif4enif1, Eif4h, Eif5, Elp2, Entpd4, Entpd4b, Ep300, Erbin, Esf1, Esyt2, Etf1, Exoc3, Exosc2, Exosc7, Exosc9, Faf1, Faf2,
Fam120b, Fam168b, Fam89b, Farp2, Fastkd2, Fbxo21, Fbxo38, Fbxo4, Fbxw2, Fbxw8, Fem1c, Fhip2a, Fnbp4, Foxj3, Fubp3, Gal3st4, Gapvd1, Gart, Gatad2b, Gbf1, Gcn1, Gfpt1, Ggnbp2, Gigyf2, Gk5,
Glyr1, Gng11, Gnl2, Golga4, Golgb1, Gon4l, Gosr1, Gphn, Gpn2, Gtf2ird1, Gtf3c2, Gtf3c3, Gtpbp1, Gtpbp4, Hacl1, Haus2, Heatr1, Hectd1, Hmgxb3, Hmgxb4, Hnrnpk, Hnrnpl, Hnrnpul1, Hspa14, Hspa9,
Huwe1, Iars1, Ice1, Ift54, Ift88, Ik, Ilf3, Ino80, Ino80d, Ipo8, Ipo9, Ireb2, Ist1, Itch, Josd2, Kat5, Kat7, Kctd9, Kdm3b, Kdm5a, Kdm6a, Khdrbs1, Kmt2b, Kmt2d, Kpna1,
Kpnb1, Lamtor2, Lancl2, Larp1, Larp1b, Larp4b, Lig3, Lmtk2, Lnx2, Lonp2, Lpcat3, Lrpprc, Lsm14a, Ltn1, Ltv1, Luc7l2, M6pr, Map2k4, Mapkapk5, Marchf6, Mccc2, Mcm3ap, Mdc1, Mdn1, Med1,
Med14, Mettl14, Mettl16, Mettl8, Mfn1, Mief1, Mios, Mkrn1, Mkrn2, Mphosph10, Mrpl9, Mrrf, Mthfd2l, Mtmr1, Mtor, Mtpap, Mtr, Mtrr, Mysm1, N4bp1, Naa25, Naf1, Nars1, Nat10, Ncoa6,
Ndufb2, Ndufb3, Nemf, Neu3, Nfatc2ip, Nfatc3, Ngdn, Nipbl, Nkapd1, Noc3l, Nol10, Nol6, Nolc1, Nom1, Nono, Nop14, Nop58, Nop9, Nploc4, Nsmaf, Nsrp1, Nsun2, Nsun4, Nt5c2, Nthl1,
Nub1, Nucleolin, Nufip1, Nup107, Nup133, Nup153, Nup155, Nup160, Nup205, Nup214, Nup88, Nup98, Oaz1, Ocrl, Opa1, Osbp, Pa2g4, Pafah1b1, Paics, Palb2, Patj, Pcbd1, Pcyt1a, Pdap1, Pdcd11,
Pes1, Phf12, Phf8, Pigw, Pik3c3, Pik3r4, Pithd1, Pitpna, Pitrm1, Plaa, Plod1, Plrg1, Pmm2, Pno1, Pole3, Polr1a, Polr1b, Polr2b, Polr3a, Polr3c, Polr3e, Pom121, Pou2f1, Ppfia1, Ppig,
Ppme1, Ppp4r1, Ppp4r3a, Ppp6r3, Pprc1, Prdm4, Prkaa1, Prmt5, Proser1, Prpf4, Prpf40a, Prpf6, Prpf8, Psen1, Psma3, Psmc1, Psmd11, Psmd12, Psmd6, Psmd7, Psme4, Pspc1, Ptpn1, Pwp1, Pyroxd1,
Qrich1, Rabep1, Rad50, Rad54l2, Raf1, Ralgapb, Rars1, Rbm17, Rbm25, Rbm28, Rbm3, Rbm8a, Rbm8a2, Rbmx, Rbmxl1, Rfc1, Rint1, Riok1, Riok3, Ripk1, Rlf, Rmp64, Rnaseh1, Rnf115, Rnf31,
Rnmt, Rogdi, Rprd1b, Rrn3, Rrp15, Rrp1b, Rrs1, Rsl1d1, Rspry1, Rsrc2, Rtf1, Samd4b, Sap130, Sar1b, Sars1, Sart3, Scaf4, Scaf8, Sco1, Sdad1, Sec16a, Sec23ip, Sec24c, Sec63, Secisbp2,
Seh1l, Selenoi, Senp1, Senp2, Serpinh1, Setd2, Setd6, Setdb1, Sf1, Sf3b3, Sfmbt1, Sfpq, Sik3, Sin3a, Slc20a2, Slc25a13, Slc25a44, Slc30a9, Slc35e1, Slc7a1, Slc7a6, Slu7, Smarca5, Smarcc1, Smc1a,
Smc5, Smcr8, Smu1, Snip1, Snrnp200, Snrpa1, Snw1, Son, Sp2, Spen, Spire1, Spr, Srp54a, Srp54b, Srp54c, Srp68, Srp72, Srpra, Srsf10, Stag1, Stam, Stambp, Steep1, Supt16, Supt5,
Supt6, Supv3l1, Syncrip, Tacc2, Tada2a, Taf1, Taf15, Taf2, Taf4b, Taf5l, Taf9, Tasor2, Tbp, Tcerg1, Terf2, Tex10, Tfip11, Tgfbrap1, Tgs1, Thoc2, Thrap3, Thumpd3, Timm23, Tlk2, Tmem192,
Tmem87a, Tnks, Tnks2, Tnpo2, Tomm20, Top3a, Tox4, Tpp2, Tpr, Trappc10, Trappc11, Trappc8, Trim24, Trim26, Trim33, Trim35, Trim39, Trim44, Trio, Trip12, Trmo, Trmt5, Trmt6, Tsr1, Tssk4,
Tstd2, Ttc19, Ttf1, Tubgcp5, Twf2, Txlng, Tyw1, Ubap2, Ubap2l, Ube4a, Ubiad1, Ubn1, Ubqln1, Ubr7, Ubxn4, Ufl1, Urb1, Urb2, Usp14, Usp16, Usp24, Usp34, Usp36, Usp54, Usp7,
Usp8, Utp14a, Utp14b, Utp15, Utp18, Utp20, Utp25, Utp4, Vegfb, Virma, Vkorc1, Vps13d, Vps26c, Wapl, Wbp2, Wdr20, Wdr20rt, Wdr43, Wdr55, Wdr74, Wdr75, Whamm, Wrn, Xpc, Xpo4,
Xpo5, Xrcc5, Xrn2, Ylpm1, Ythdf2, Zbtb24, Zbtb43, Zbtb5, Zc3h14, Zfp12, Zfp142, Zfp317, Zfp324, Zfp326, Zfp507, Zfp592, Zfp622, Zfp629, Zfp655, Zfp7, Zfp763, Zfp791, Zfp800, Zfp91, Zfy1,
Zfy2, Zkscan14, Zkscan8, Znfx1, Zpr1, Zscan25, Zxdc, Zzef1
